Organism: Homo sapiens
Source: Enrichr library ARCHS4 TFs Coexp
Set type: genes whose expression correlates most with the named gene across public RNA-seq samples
Resource: http://amp.pharm.mssm.edu/archs4

Genes (299):
U2SURP, LSM12P1, RO60, TRIM36, PGAP1, KMT2E, CREB3, PTPRO, PDS5B, BEND5, YWHAQ, VPS26A, PPP2CA, MARCHF6, MINDY3, RTN3, MAP1LC3B2, FOXG1, MRFAP1L1, RBM18, ATXN7L3B, CCNE2, ARL2BP, GDAP1, CRYZL1,
EXOC5, TCAF1P1, CEP95, MAPK10, NRXN3, RUFY2, GPR19, SFTA3, PNMA1, LANCL1, ROBO1, LRRC40, PSPHP1, CDH2, TMEM198, ZNF254, NUDT11, CELF3, MATCAP1, JPT1, TTC3, ARL4D, FAM218A, FAM241B, CHCHD6,
ZNF821, RP11-599B13.6, GAD1, TCF12, TRAM1L1, HDAC2, HMGB3P3, RAB3IP, PDE1A, PKIA, DPYSL5, NXF4, CH17-472G23.1, ZNF703, MARCHF5, BTF3L4, FSD1, TPGS2, PXYLP1, DHPS, FAM110B, MAP2, ZNF91, ZSCAN12, ZFP1,
GOT2P2, AL672296.1, TIMM17A, NECAP1, MAGED1, MPP2, SNRPEP10, DCTN6, CRB1, HCRT, MAGED2, GDAP1L1, ATL1, ARX, NKX2-1, RP11-841C19.1, ARMCX3, ANAPC13, TCF4, SOX6, PLPPR2, TSG101, MSANTD4, NIPSNAP1, RP11-91J3.1,
RP11-613M10.8, GALNT14, ACTR1A, USP11, BCL7A, ST8SIA5, PCBP4, TUBA1A, RP11-577H5.5, MKRN3, LANCL2, SLC10A4, TSC22D1, SLC16A14, CKB, RBM4B, XKR3, ZNF280C, GSTA4, CH17-296N19.1, SOX11, SNTG1, KIFAP3, LHX8, RUFY3,
ELMOD2, ZNF454, TUBB2B, FTLP6, DPF1, NEXMIF, CTB-50E14.5, ARMH4, TUBB, GNG2, AKIRIN2, IPPK, RAB2A, MED17, CBX5, RP3-449O17.1, ACTL6B, NAP1L3, MBIP, MLLT11, MAGED4B, ELAVL4, CEP170P1, ZNF300, PODXL2,
GRIA4, RP11-5P18.10, TIA1, NKIRAS2, H3-3B, ACTG1P2, FOXC1, VPS72, RAB1A, RP11-195F19.5, ATAT1, SERINC1, WASF1, RP11-1018J11.1, PCDHGB6, WSB1, LYSMD1, CEP170, GLUD1P3, GPR78, IQCF3, CORO1C, TUBB2A, IP6K2, DBN1,
RAB33A, RP1-37E16.12, TERF2IP, C18orf32, EPHA5, SLC32A1, STMN1, LUC7L, RCN2, HNRNPR, KLHL13, CXADR, REM2, FNBP1L, DLX5, LHX6, ASCL1, ACTG1, TAF7, CHD7, PRSS55, MAGEL2, PAK5, SP9, AC010547.9,
PAFAH1B3, PFN2, CTNNA2, PCDHB2, RP11-262H14.5, EIF4G2, SP2, RP11-460E7.8, RAD54L2, RP11-403B2.10, RBFOX2, VSTM2A, DDX5, POTEF, TBCB, KCTD13, GSX2, GAD2, SIAH1, TAGLN3, PJA1, ACTG1P11, HMGN1, RRAGB, RP11-330C7.3,
LDOC1, RP1-161N10.1, DLL1, FXYD6, WDR47, GSX1, KLC1, SMARCB1, SLITRK1, UBQLN2, CCNJ, CACFD1, TUBB2BP1, TUBB3, CEBPG, POU3F4, TMEM35A, VBP1, MACROH2A2, NREP, PRR3, CRMP1, RND3, PLS3, CD200,
ANKRD13C, IRS4, TPST1, PIK3R3, RP11-475I24.1, EID1, ANKRD46, NXPH1, BRD3, INA, REEP1, RP11-17M15.2, HNRNPK, RP11-533K9.3, CSDC2, MAGED4, NOL4, KLHL7, TRO, NT5C3B, HTATSF1, BLCAP, FEZ1, DYNC1I2, HSDL1,
LMO1, DDAH1, NARF, ZNF627, ELOA2, VTA1, NOL4L, CAPRIN1, DLX6, C17orf100, PCMT1, AZIN1, SOX4, DCAKD, SSBP2, PPP2R1A, KLHL25, CTC-338M12.13, APBB1, NCBP2, RTN1, SNX4, ZNF536, ERV3-1

Gene set: DLX2 human tf ARCHS4 coexpression
